# regulation of the force of heart contraction

Organism: Gallus gallus
Source: Gene Ontology annotations
Aspect: biological process
Evidence codes: IBA biological aspect of ancestor; IEA electronic annotation

Any process that modulates the extent of heart contraction, changing the force with which blood is propelled.

Genes annotated directly (4):
- GRK2 (G protein-coupled receptor kinase 2): involved in, IBA
- MYH7 (myosin, heavy chain 7, cardiac muscle, beta): involved in, IEA
- MYL3 (myosin, light chain 3, alkali; ventricular, skeletal, slow): involved in, IEA
- MYL4 (myosin, light chain 4, alkali; atrial, embryonic): involved in, IEA

Further genes annotated to more specific terms (4):
ATP2B4 MYL2 NOS1 RYR2

Identifier: GO:0002026
Synonyms: cardiac inotropy; heart inotropy
Parent terms: is a regulation of heart contraction; is a regulation of biological quality
Child terms with annotated genes: regulation of the force of heart contraction by chemical signal (1); positive regulation of the force of heart contraction (3); negative regulation of the force of heart contraction (1)
